regulation of cytoplasmic stress granule assembly
Homo sapiens, Gene Ontology annotations

Any process that modulates the rate, frequency or extent of cytoplasmic stress granule assembly, the aggregation, arrangement and bonding together of proteins and RNA molecules to form a cytoplasmic stress granule.

Identifier: GO:0062028
Parent terms: is a regulation of organelle assembly
Regulates: regulates cytoplasmic stress granule assembly
Child terms with annotated genes: positive regulation of cytoplasmic stress granule assembly (6); negative regulation of cytoplasmic stress granule assembly (4)
Aspect: biological process
Evidence codes: IEA electronic annotation; IMP mutant phenotype

Genes annotated directly (3):
- IGF2BP1 (insulin like growth factor 2 mRNA binding protein 1): involved in, IMP PMID:39426983
- PRKAA2 (protein kinase AMP-activated catalytic subunit alpha 2): involved in, IEA
- PRKAA1 (protein kinase AMP-activated catalytic subunit alpha 1): involved in, IEA

Further genes annotated to more specific terms (8):
- ATG5 (autophagy related 5)
- BECN1 (beclin 1)
- CAPRIN1 (cell cycle associated protein 1)
- G3BP1 (G3BP stress granule assembly factor 1)
- G3BP2 (G3BP stress granule assembly factor 2)
- STYXL1 (serine/threonine/tyrosine interacting like 1)
- UBAP2L (ubiquitin associated protein 2 like)
- USP10 (ubiquitin specific peptidase 10)
